Disease: Prenatal Injuries
Species: Mus musculus
Database: Rat Genome Database disease ontology annotations
Description: Damages to the EMBRYO, MAMMALIAN or the FETUS before BIRTH. Damages can be caused by any factors including biological, chemical, or physical.
Identifier: DOID:9007023
Synonyms: Prenatal Injury
Parent terms: is a Pregnancy Complications
Child terms with annotated genes: Prenatal Exposure Delayed Effects (61)
Evidence codes: EXP inferred from experiment; ISO sequence orthology

Genes annotated directly (12):
- Ogg1 (8-oxoguanine DNA-glycosylase 1): ISO from CTD PMID:24075420
- Ache (acetylcholinesterase): ISO from CTD PMID:14657522
- Lox (lysyl oxidase): ISO from CTD PMID:20045017
- Loxl1 (lysyl oxidase-like 1): ISO from CTD PMID:20045017
- Rock1 (Rho-associated coiled-coil containing protein kinase 1): ISO from CTD PMID:18956198
- Rock2 (Rho-associated coiled-coil containing protein kinase 2): ISO from CTD PMID:18956198
- Prss8 (serine protease 8 (prostasin)): ISO from CTD PMID:24722141
- Yes1 (YES proto-oncogene 1, Src family tyrosine kinase): ISO from CTD PMID:24478334
- Spint2 (serine protease inhibitor, Kunitz type 2): ISO from CTD PMID:24722141
- Atp7a (ATPase, copper transporting, alpha polypeptide): ISO from CTD PMID:25456742
- Slc39a4 (solute carrier family 39 (zinc transporter), member 4): ISO from CTD PMID:17483098
- Mt1 (metallothionein 1): EXP from CTD PMID:12514265

Further genes annotated to more specific terms (60):
a, Ace, Ace2, Adam10, Adh4, Adora1, Agt, Agtr1a, Agtr1b, Agtr2, Ahr, Ahrr, Ank3, Arnt, Atm, Atp6ap2, Bdnf, Bmp2, Cartpt, Cbs, Ccn2, Creb1, Crhr1, Cyp1a1, Cyp2d22,
Cyp2e1, Drd3, Egr1, Fgf2, Fosb, Gria1, Gria2, Il6, Lep, Maoa, Mas1, Mat2a, Mthfr, Mtr, Myod1, Ngf, Nos1, Nos3, Notch2, Nr3c1, Nr3c2, Nrgn, Ntrk2, Per1, Per2,
Per3, Pomc, Pon1, Ppara, Ren1, Sigmar1, Slc6a4, Tacr3, Tnf, Tph2
